regulation of osteoblast proliferation
Mus musculus, miEAA, miRPathDB GO Biological process mature

microRNAs (6):
mmu-miR-125b-2-3p, mmu-miR-148a-3p, mmu-miR-148b-3p, mmu-miR-152-3p, mmu-miR-1960, mmu-miR-201-5p
